Transcription factor: PHF8 (PHD finger protein 8)
Species: Homo sapiens
Database: TransmiR v3, ChIP-seq

Level 1: binding at a predicted promoter (240):
hsa-mir-10392, hsa-mir-10393, hsa-mir-10394, hsa-mir-10395, hsa-mir-10396a, hsa-mir-10396b, hsa-mir-10397, hsa-mir-10398, hsa-mir-10399, hsa-mir-10400, hsa-mir-10522, hsa-mir-10523, hsa-mir-10525, hsa-mir-11401, hsa-mir-1179, hsa-mir-1184-1, hsa-mir-1184-2, hsa-mir-1184-3, hsa-mir-1199, hsa-mir-1205, hsa-mir-1206, hsa-mir-1207, hsa-mir-12114, hsa-mir-12115, hsa-mir-12119,
hsa-mir-12121, hsa-mir-12122, hsa-mir-12124, hsa-mir-12125, hsa-mir-12127, hsa-mir-12129, hsa-mir-12130, hsa-mir-12132, hsa-mir-12133, hsa-mir-12135, hsa-mir-12136, hsa-mir-1225, hsa-mir-1231, hsa-mir-1234, hsa-mir-1250, hsa-mir-1271, hsa-mir-1285-2, hsa-mir-129-2, hsa-mir-1301, hsa-mir-1302-10, hsa-mir-1302-2, hsa-mir-1302-3, hsa-mir-1302-9, hsa-mir-1303, hsa-mir-141,
hsa-mir-1470, hsa-mir-149, hsa-mir-1538, hsa-mir-181c, hsa-mir-181d, hsa-mir-1843, hsa-mir-190a, hsa-mir-1913, hsa-mir-197, hsa-mir-1976, hsa-mir-200a, hsa-mir-200b, hsa-mir-200c, hsa-mir-2052, hsa-mir-21, hsa-mir-219a-1, hsa-mir-2355, hsa-mir-2467, hsa-mir-26a-1, hsa-mir-3124, hsa-mir-3126, hsa-mir-3134, hsa-mir-3143, hsa-mir-3166, hsa-mir-3178,
hsa-mir-3180-1, hsa-mir-3180-2, hsa-mir-3180-3, hsa-mir-3180-4, hsa-mir-3180-5, hsa-mir-3184, hsa-mir-3185, hsa-mir-3188, hsa-mir-3190, hsa-mir-3195, hsa-mir-3197, hsa-mir-3199-1, hsa-mir-3200, hsa-mir-3202-2, hsa-mir-320b-1, hsa-mir-335, hsa-mir-338, hsa-mir-33b, hsa-mir-342, hsa-mir-34a, hsa-mir-3610, hsa-mir-3619, hsa-mir-3622b, hsa-mir-3648-2, hsa-mir-3649,
hsa-mir-3650, hsa-mir-3661, hsa-mir-3665, hsa-mir-3675, hsa-mir-3678, hsa-mir-3714, hsa-mir-378i, hsa-mir-3908, hsa-mir-3913-1, hsa-mir-3913-2, hsa-mir-3919, hsa-mir-3921, hsa-mir-3928, hsa-mir-429, hsa-mir-4309, hsa-mir-4322, hsa-mir-4329, hsa-mir-4440, hsa-mir-4441, hsa-mir-4442, hsa-mir-4464, hsa-mir-4466, hsa-mir-4477b, hsa-mir-4486, hsa-mir-4487,
hsa-mir-4497, hsa-mir-449a, hsa-mir-449b, hsa-mir-449c, hsa-mir-4508, hsa-mir-4514, hsa-mir-4516, hsa-mir-451b, hsa-mir-4520-2, hsa-mir-4521, hsa-mir-4522, hsa-mir-4530, hsa-mir-4536-1, hsa-mir-4536-2, hsa-mir-4638, hsa-mir-4645, hsa-mir-4660, hsa-mir-4665, hsa-mir-4669, hsa-mir-4674, hsa-mir-4678, hsa-mir-4683, hsa-mir-4710, hsa-mir-4712, hsa-mir-4713,
hsa-mir-4716, hsa-mir-4726, hsa-mir-4734, hsa-mir-4736, hsa-mir-4737, hsa-mir-4740, hsa-mir-4746, hsa-mir-4754, hsa-mir-4757, hsa-mir-4767, hsa-mir-4785, hsa-mir-4793, hsa-mir-4794, hsa-mir-4796, hsa-mir-5002, hsa-mir-5004, hsa-mir-5087, hsa-mir-5093, hsa-mir-5188, hsa-mir-5191, hsa-mir-548ak, hsa-mir-548f-3, hsa-mir-548v, hsa-mir-548x, hsa-mir-548z,
hsa-mir-5584, hsa-mir-561, hsa-mir-563, hsa-mir-568, hsa-mir-5684, hsa-mir-5692c-2, hsa-mir-5693, hsa-mir-5696, hsa-mir-5703, hsa-mir-572, hsa-mir-5787, hsa-mir-582, hsa-mir-604, hsa-mir-606, hsa-mir-6073, hsa-mir-6083, hsa-mir-6089-1, hsa-mir-6090, hsa-mir-6129, hsa-mir-6131, hsa-mir-614, hsa-mir-615, hsa-mir-617, hsa-mir-618, hsa-mir-639,
hsa-mir-651, hsa-mir-6511a-2, hsa-mir-6529, hsa-mir-657, hsa-mir-661, hsa-mir-663a, hsa-mir-670, hsa-mir-6716, hsa-mir-6720, hsa-mir-6724-3, hsa-mir-6724-4, hsa-mir-6757, hsa-mir-6765, hsa-mir-6770-2, hsa-mir-6773, hsa-mir-6777, hsa-mir-6794, hsa-mir-6815, hsa-mir-6842, hsa-mir-6859-2, hsa-mir-6880, hsa-mir-7-2, hsa-mir-7-3, hsa-mir-7112, hsa-mir-7155,
hsa-mir-718, hsa-mir-7845, hsa-mir-7846, hsa-mir-8057, hsa-mir-8063, hsa-mir-8076, hsa-mir-8078, hsa-mir-9-1, hsa-mir-938, hsa-mir-9718, hsa-mir-9851, hsa-mir-9898, hsa-mir-9899, hsa-mir-9903, hsa-mir-9986

Level 2: binding at a promoter supported by high-throughput data (798):
hsa-let-7a-1, hsa-let-7a-3, hsa-let-7b, hsa-let-7d, hsa-let-7e, hsa-let-7f-1, hsa-let-7f-2, hsa-let-7g, hsa-let-7i, hsa-mir-101-1, hsa-mir-101-2, hsa-mir-103a-1, hsa-mir-103a-2, hsa-mir-106b, hsa-mir-107, hsa-mir-10a, hsa-mir-1178, hsa-mir-1180, hsa-mir-1181, hsa-mir-1182, hsa-mir-1183, hsa-mir-1204, hsa-mir-1226, hsa-mir-1227, hsa-mir-1228,
hsa-mir-1229, hsa-mir-1233-1, hsa-mir-1233-2, hsa-mir-1236, hsa-mir-1237, hsa-mir-1238, hsa-mir-1243, hsa-mir-1244-1, hsa-mir-1248, hsa-mir-1249, hsa-mir-1254-1, hsa-mir-1255a, hsa-mir-1255b-2, hsa-mir-1256, hsa-mir-125a, hsa-mir-126, hsa-mir-1262, hsa-mir-1266, hsa-mir-1267, hsa-mir-1268b, hsa-mir-1270, hsa-mir-1273c, hsa-mir-1273d, hsa-mir-1273f, hsa-mir-1273g,
hsa-mir-1273h, hsa-mir-1276, hsa-mir-1277, hsa-mir-1278, hsa-mir-128-1, hsa-mir-1281, hsa-mir-1284, hsa-mir-1285-1, hsa-mir-1286, hsa-mir-1287, hsa-mir-1288, hsa-mir-1289-1, hsa-mir-1290, hsa-mir-1291, hsa-mir-1292, hsa-mir-1293, hsa-mir-1294, hsa-mir-1296, hsa-mir-1302-11, hsa-mir-1302-4, hsa-mir-1302-5, hsa-mir-1304, hsa-mir-1306, hsa-mir-1307, hsa-mir-130a,
hsa-mir-130b, hsa-mir-1322, hsa-mir-1343, hsa-mir-135b, hsa-mir-138-1, hsa-mir-140, hsa-mir-142, hsa-mir-144, hsa-mir-146a, hsa-mir-146b, hsa-mir-148a, hsa-mir-148b, hsa-mir-151a, hsa-mir-1537, hsa-mir-1539, hsa-mir-155, hsa-mir-15a, hsa-mir-15b, hsa-mir-16-1, hsa-mir-16-2, hsa-mir-17, hsa-mir-181a-2, hsa-mir-181b-2, hsa-mir-182, hsa-mir-1825,
hsa-mir-183, hsa-mir-185, hsa-mir-186, hsa-mir-188, hsa-mir-18a, hsa-mir-1908, hsa-mir-1909, hsa-mir-191, hsa-mir-1914, hsa-mir-192, hsa-mir-193a, hsa-mir-194-2, hsa-mir-198, hsa-mir-19a, hsa-mir-19b-1, hsa-mir-20a, hsa-mir-210, hsa-mir-2110, hsa-mir-2116, hsa-mir-22, hsa-mir-224, hsa-mir-2276, hsa-mir-2277, hsa-mir-2278, hsa-mir-23a,
hsa-mir-23b, hsa-mir-24-1, hsa-mir-24-2, hsa-mir-25, hsa-mir-26a-2, hsa-mir-27a, hsa-mir-27b, hsa-mir-28, hsa-mir-2861, hsa-mir-2909, hsa-mir-296, hsa-mir-298, hsa-mir-29b-2, hsa-mir-29c, hsa-mir-301a, hsa-mir-301b, hsa-mir-3064, hsa-mir-30b, hsa-mir-30c-1, hsa-mir-30d, hsa-mir-30e, hsa-mir-31, hsa-mir-3115, hsa-mir-3116-1, hsa-mir-3120,
hsa-mir-3121, hsa-mir-3122, hsa-mir-3125, hsa-mir-3127, hsa-mir-3128, hsa-mir-3130-2, hsa-mir-3132, hsa-mir-3133, hsa-mir-3135a, hsa-mir-3136, hsa-mir-3137, hsa-mir-3138, hsa-mir-3139, hsa-mir-3140, hsa-mir-3142, hsa-mir-3144, hsa-mir-3146, hsa-mir-3150a, hsa-mir-3153, hsa-mir-3155a, hsa-mir-3157, hsa-mir-3158-1, hsa-mir-3160-1, hsa-mir-3161, hsa-mir-3162,
hsa-mir-3163, hsa-mir-3164, hsa-mir-3165, hsa-mir-3170, hsa-mir-3171, hsa-mir-3173, hsa-mir-3174, hsa-mir-3175, hsa-mir-3176, hsa-mir-3177, hsa-mir-3179-1, hsa-mir-3179-4, hsa-mir-3181, hsa-mir-3189, hsa-mir-3191, hsa-mir-3192, hsa-mir-3193, hsa-mir-3194, hsa-mir-3198-1, hsa-mir-3198-2, hsa-mir-3199-2, hsa-mir-32, hsa-mir-3202-1, hsa-mir-320a, hsa-mir-320b-2,
hsa-mir-320e, hsa-mir-324, hsa-mir-326, hsa-mir-330, hsa-mir-339, hsa-mir-33a, hsa-mir-340, hsa-mir-345, hsa-mir-3605, hsa-mir-3607, hsa-mir-3609, hsa-mir-361, hsa-mir-3611, hsa-mir-3613, hsa-mir-3614, hsa-mir-3615, hsa-mir-3618, hsa-mir-362, hsa-mir-3620, hsa-mir-3646, hsa-mir-3651, hsa-mir-3652, hsa-mir-3653, hsa-mir-3654, hsa-mir-3655,
hsa-mir-3656, hsa-mir-3657, hsa-mir-3658, hsa-mir-365b, hsa-mir-3662, hsa-mir-3667, hsa-mir-3671, hsa-mir-3677, hsa-mir-3679, hsa-mir-3680-1, hsa-mir-3680-2, hsa-mir-3684, hsa-mir-3688-2, hsa-mir-3691, hsa-mir-3692, hsa-mir-378a, hsa-mir-378d-2, hsa-mir-378e, hsa-mir-378g, hsa-mir-378j, hsa-mir-3909, hsa-mir-3912, hsa-mir-3916, hsa-mir-3917, hsa-mir-3922,
hsa-mir-3926-1, hsa-mir-3935, hsa-mir-3936, hsa-mir-3939, hsa-mir-3940, hsa-mir-3941, hsa-mir-3942, hsa-mir-3944, hsa-mir-3960, hsa-mir-3973, hsa-mir-3975, hsa-mir-3978, hsa-mir-423, hsa-mir-424, hsa-mir-425, hsa-mir-4257, hsa-mir-4258, hsa-mir-4259, hsa-mir-4263, hsa-mir-4285, hsa-mir-4292, hsa-mir-4295, hsa-mir-4296, hsa-mir-4297, hsa-mir-4306,
hsa-mir-4308, hsa-mir-4315-1, hsa-mir-4315-2, hsa-mir-4326, hsa-mir-4420, hsa-mir-4422, hsa-mir-4424, hsa-mir-4427, hsa-mir-4428, hsa-mir-4434, hsa-mir-4435-1, hsa-mir-4435-2, hsa-mir-4438, hsa-mir-4439, hsa-mir-4444-1, hsa-mir-4448, hsa-mir-4449, hsa-mir-4453, hsa-mir-4458, hsa-mir-4459, hsa-mir-4467, hsa-mir-4469, hsa-mir-4470, hsa-mir-4479, hsa-mir-4482,
hsa-mir-4485, hsa-mir-4489, hsa-mir-4496, hsa-mir-4498, hsa-mir-4499, hsa-mir-4503, hsa-mir-4504, hsa-mir-450a-1, hsa-mir-450a-2, hsa-mir-450b, hsa-mir-4511, hsa-mir-4512, hsa-mir-4515, hsa-mir-4517, hsa-mir-4519, hsa-mir-451a, hsa-mir-452, hsa-mir-4523, hsa-mir-4525, hsa-mir-4534, hsa-mir-454, hsa-mir-4632, hsa-mir-4633, hsa-mir-4635, hsa-mir-4636,
hsa-mir-4637, hsa-mir-4639, hsa-mir-4641, hsa-mir-4642, hsa-mir-4644, hsa-mir-4646, hsa-mir-4647, hsa-mir-4648, hsa-mir-4651, hsa-mir-4653, hsa-mir-4654, hsa-mir-4655, hsa-mir-4657, hsa-mir-4658, hsa-mir-4659a, hsa-mir-4663, hsa-mir-4664, hsa-mir-4666a, hsa-mir-4667, hsa-mir-4668, hsa-mir-4672, hsa-mir-4673, hsa-mir-4676, hsa-mir-4677, hsa-mir-4680,
hsa-mir-4681, hsa-mir-4684, hsa-mir-4685, hsa-mir-4687, hsa-mir-4688, hsa-mir-4690, hsa-mir-4691, hsa-mir-4695, hsa-mir-4700, hsa-mir-4701, hsa-mir-4706, hsa-mir-4707, hsa-mir-4709, hsa-mir-4714, hsa-mir-4720, hsa-mir-4721, hsa-mir-4722, hsa-mir-4723, hsa-mir-4724, hsa-mir-4725, hsa-mir-4727, hsa-mir-4728, hsa-mir-4729, hsa-mir-4730, hsa-mir-4731,
hsa-mir-4732, hsa-mir-4733, hsa-mir-4735, hsa-mir-4738, hsa-mir-4741, hsa-mir-4742, hsa-mir-4743, hsa-mir-4744, hsa-mir-4745, hsa-mir-4747, hsa-mir-4748, hsa-mir-4749, hsa-mir-4750, hsa-mir-4751, hsa-mir-4753, hsa-mir-4755, hsa-mir-4758, hsa-mir-4761, hsa-mir-4762, hsa-mir-4763, hsa-mir-4764, hsa-mir-4765, hsa-mir-4766, hsa-mir-4769, hsa-mir-4771-2,
hsa-mir-4774, hsa-mir-4775, hsa-mir-4777, hsa-mir-4779, hsa-mir-4781, hsa-mir-4782, hsa-mir-4784, hsa-mir-4786, hsa-mir-4795, hsa-mir-4797, hsa-mir-4799, hsa-mir-4800, hsa-mir-4803, hsa-mir-4804, hsa-mir-484, hsa-mir-486-1, hsa-mir-491, hsa-mir-4999, hsa-mir-499a, hsa-mir-5000, hsa-mir-5001, hsa-mir-5006, hsa-mir-5009, hsa-mir-500a, hsa-mir-500b,
hsa-mir-501, hsa-mir-5010, hsa-mir-502, hsa-mir-503, hsa-mir-5047, hsa-mir-505, hsa-mir-5088, hsa-mir-5089, hsa-mir-5090, hsa-mir-5091, hsa-mir-5092, hsa-mir-5094, hsa-mir-5095, hsa-mir-5096, hsa-mir-5187, hsa-mir-5189, hsa-mir-5192, hsa-mir-5193, hsa-mir-5194, hsa-mir-532, hsa-mir-542, hsa-mir-544b, hsa-mir-548a-3, hsa-mir-548aa-2, hsa-mir-548ac,
hsa-mir-548al, hsa-mir-548am, hsa-mir-548aq, hsa-mir-548ar, hsa-mir-548at, hsa-mir-548au, hsa-mir-548aw, hsa-mir-548ax, hsa-mir-548b, hsa-mir-548bb, hsa-mir-548c, hsa-mir-548d-1, hsa-mir-548e, hsa-mir-548h-3, hsa-mir-548j, hsa-mir-548k, hsa-mir-548l, hsa-mir-548n, hsa-mir-548o-2, hsa-mir-548s, hsa-mir-548t, hsa-mir-548u, hsa-mir-550a-1, hsa-mir-550a-2, hsa-mir-550a-3,
hsa-mir-551b, hsa-mir-553, hsa-mir-554, hsa-mir-555, hsa-mir-556, hsa-mir-5572, hsa-mir-558, hsa-mir-5581, hsa-mir-5582, hsa-mir-5585, hsa-mir-5587, hsa-mir-5588, hsa-mir-559, hsa-mir-562, hsa-mir-564, hsa-mir-566, hsa-mir-567, hsa-mir-5687, hsa-mir-5688, hsa-mir-569, hsa-mir-5690, hsa-mir-5695, hsa-mir-5697, hsa-mir-5699, hsa-mir-5706,
hsa-mir-571, hsa-mir-574, hsa-mir-575, hsa-mir-576, hsa-mir-578, hsa-mir-579, hsa-mir-580, hsa-mir-581, hsa-mir-583, hsa-mir-586, hsa-mir-588, hsa-mir-589, hsa-mir-590, hsa-mir-591, hsa-mir-593, hsa-mir-597, hsa-mir-598, hsa-mir-600, hsa-mir-601, hsa-mir-603, hsa-mir-607, hsa-mir-6070, hsa-mir-6075, hsa-mir-6079, hsa-mir-608,
hsa-mir-6081, hsa-mir-6084, hsa-mir-609, hsa-mir-611, hsa-mir-612, hsa-mir-6124, hsa-mir-6125, hsa-mir-613, hsa-mir-6132, hsa-mir-6133, hsa-mir-616, hsa-mir-6165, hsa-mir-619, hsa-mir-620, hsa-mir-621, hsa-mir-623, hsa-mir-624, hsa-mir-625, hsa-mir-626, hsa-mir-627, hsa-mir-628, hsa-mir-629, hsa-mir-630, hsa-mir-632, hsa-mir-634,
hsa-mir-635, hsa-mir-636, hsa-mir-637, hsa-mir-638, hsa-mir-640, hsa-mir-641, hsa-mir-642a, hsa-mir-643, hsa-mir-644a, hsa-mir-647, hsa-mir-648, hsa-mir-6501, hsa-mir-6505, hsa-mir-6506, hsa-mir-6508, hsa-mir-6509, hsa-mir-6511a-1, hsa-mir-6511b-1, hsa-mir-6511b-2, hsa-mir-6512, hsa-mir-6513, hsa-mir-6514, hsa-mir-6515, hsa-mir-6516, hsa-mir-652,
hsa-mir-658, hsa-mir-659, hsa-mir-660, hsa-mir-664a, hsa-mir-664b, hsa-mir-671, hsa-mir-6717, hsa-mir-6719, hsa-mir-6721, hsa-mir-6723, hsa-mir-6726, hsa-mir-6727, hsa-mir-6728, hsa-mir-6729, hsa-mir-6730, hsa-mir-6732, hsa-mir-6733, hsa-mir-6734, hsa-mir-6735, hsa-mir-6736, hsa-mir-6737, hsa-mir-6738, hsa-mir-6739, hsa-mir-6740, hsa-mir-6741,
hsa-mir-6742, hsa-mir-6743, hsa-mir-6745, hsa-mir-6746, hsa-mir-6747, hsa-mir-6748, hsa-mir-6749, hsa-mir-6750, hsa-mir-6751, hsa-mir-6752, hsa-mir-6753, hsa-mir-6754, hsa-mir-6755, hsa-mir-6756, hsa-mir-6758, hsa-mir-6759, hsa-mir-6761, hsa-mir-6762, hsa-mir-6763, hsa-mir-6764, hsa-mir-6766, hsa-mir-6767, hsa-mir-6768, hsa-mir-6769a, hsa-mir-6769b,
hsa-mir-6770-1, hsa-mir-6770-3, hsa-mir-6771, hsa-mir-6772, hsa-mir-6775, hsa-mir-6776, hsa-mir-6778, hsa-mir-6779, hsa-mir-6780a, hsa-mir-6780b, hsa-mir-6781, hsa-mir-6782, hsa-mir-6783, hsa-mir-6784, hsa-mir-6785, hsa-mir-6786, hsa-mir-6787, hsa-mir-6789, hsa-mir-6790, hsa-mir-6791, hsa-mir-6793, hsa-mir-6796, hsa-mir-6797, hsa-mir-6798, hsa-mir-6799,
hsa-mir-6800, hsa-mir-6801, hsa-mir-6802, hsa-mir-6803, hsa-mir-6804, hsa-mir-6805, hsa-mir-6806, hsa-mir-6807, hsa-mir-6808, hsa-mir-6810, hsa-mir-6811, hsa-mir-6812, hsa-mir-6813, hsa-mir-6814, hsa-mir-6816, hsa-mir-6817, hsa-mir-6818, hsa-mir-6819, hsa-mir-6820, hsa-mir-6821, hsa-mir-6822, hsa-mir-6823, hsa-mir-6824, hsa-mir-6825, hsa-mir-6826,
hsa-mir-6827, hsa-mir-6829, hsa-mir-6830, hsa-mir-6831, hsa-mir-6832, hsa-mir-6833, hsa-mir-6834, hsa-mir-6835, hsa-mir-6836, hsa-mir-6837, hsa-mir-6838, hsa-mir-6839, hsa-mir-6840, hsa-mir-6843, hsa-mir-6844, hsa-mir-6845, hsa-mir-6846, hsa-mir-6847, hsa-mir-6848, hsa-mir-6849, hsa-mir-6850, hsa-mir-6851, hsa-mir-6852, hsa-mir-6853, hsa-mir-6854,
hsa-mir-6855, hsa-mir-6856, hsa-mir-6857, hsa-mir-6858, hsa-mir-6859-1, hsa-mir-6859-3, hsa-mir-6861, hsa-mir-6862-1, hsa-mir-6862-2, hsa-mir-6864, hsa-mir-6865, hsa-mir-6866, hsa-mir-6867, hsa-mir-6868, hsa-mir-6869, hsa-mir-6870, hsa-mir-6871, hsa-mir-6873, hsa-mir-6874, hsa-mir-6875, hsa-mir-6876, hsa-mir-6877, hsa-mir-6878, hsa-mir-6879, hsa-mir-6881,
hsa-mir-6882, hsa-mir-6883, hsa-mir-6884, hsa-mir-6885, hsa-mir-6886, hsa-mir-6888, hsa-mir-6889, hsa-mir-6890, hsa-mir-6891, hsa-mir-6892, hsa-mir-6893, hsa-mir-6894, hsa-mir-6895, hsa-mir-7-1, hsa-mir-7106, hsa-mir-7107, hsa-mir-7108, hsa-mir-7109, hsa-mir-7110, hsa-mir-7111, hsa-mir-7113, hsa-mir-7114, hsa-mir-7150, hsa-mir-7161, hsa-mir-744,
hsa-mir-760, hsa-mir-761, hsa-mir-762, hsa-mir-765, hsa-mir-766, hsa-mir-769, hsa-mir-7703, hsa-mir-7704, hsa-mir-7705, hsa-mir-7706, hsa-mir-7844, hsa-mir-7851, hsa-mir-7855, hsa-mir-7856, hsa-mir-7974, hsa-mir-7976, hsa-mir-7978, hsa-mir-8055, hsa-mir-8064, hsa-mir-8066, hsa-mir-8072, hsa-mir-8073, hsa-mir-8075, hsa-mir-8077, hsa-mir-8082,
hsa-mir-8085, hsa-mir-8086, hsa-mir-877, hsa-mir-887, hsa-mir-922, hsa-mir-92a-1, hsa-mir-92b, hsa-mir-93, hsa-mir-933, hsa-mir-937, hsa-mir-939, hsa-mir-940, hsa-mir-941-1, hsa-mir-941-2, hsa-mir-941-3, hsa-mir-941-4, hsa-mir-941-5, hsa-mir-942, hsa-mir-943, hsa-mir-95, hsa-mir-96, hsa-mir-98, hsa-mir-99b
